Organism: Macaca mulatta
Source: Gene Ontology annotations
Aspect: biological process
Further genes annotated only to more specific terms: 1468
Evidence codes: IBA biological aspect of ancestor; IEA electronic annotation

Genes annotated directly: involved in, IEA (14):
- MAP2K6 (mitogen-activated protein kinase kinase 6)
- MAPKBP1 (mitogen-activated protein kinase binding protein 1)
- RASGRP1 (RAS guanyl releasing protein 1)
- CRK (CRK proto-oncogene, adaptor protein)
- NOL3 (nucleolar protein 3)
- MAP2K3 (mitogen-activated protein kinase kinase 3)
- C1QTNF3 (C1q and TNF related 3)
- BIRC3 (baculoviral IAP repeat containing 3)
- GRIN2B (glutamate ionotropic receptor NMDA type subunit 2B)
- ROS1 (ROS proto-oncogene 1, receptor tyrosine kinase)
- MAPKAPK5 (MAPK activated protein kinase 5)
- LRRK2 (leucine rich repeat kinase 2)
- TEK (TEK receptor tyrosine kinase)
- AKAP13 (A-kinase anchoring protein 13)

Genes annotated directly: involved in, IBA (19):
- TIPE3 (TNF alpha induced protein 8 like 3)
- SAMD5 (sterile alpha motif domain containing 5)
- RASA3 (RAS p21 protein activator 3)
- DAB2IP (DAB2 interacting protein)
- SASH3 (SAM and SH3 domain containing 3)
- RASA2 (RAS p21 protein activator 2)
- NF1 (neurofibromin 1)
- SAMSN1 (SAM domain, SH3 domain and nuclear localization signals 1)
- PPM1K (protein phosphatase, Mg2+/Mn2+ dependent 1K)
- PPM1D (protein phosphatase, Mg2+/Mn2+ dependent 1D)
- TIPE2 (TNF alpha induced protein 8 like 2)
- SYNGAP1 (synaptic Ras GTPase activating protein 1)
- RASAL3 (RAS protein activator like 3)
- C1QTNF2 (C1q and TNF related 2)
- RASAL2 (RAS protein activator like 2)
- RASAL1 (RAS protein activator like 1)
- RASA4B (RAS p21 protein activator 4B)
- RASA1 (RAS p21 protein activator 1)
- ANKRD54 (ankyrin repeat domain 54)

GO term: regulation of intracellular signal transduction
Any process that modulates the frequency, rate or extent of intracellular signal transduction.
Identifier: GO:1902531
Synonyms: regulation of intracellular signaling cascade; regulation of intracellular signaling chain
Parent terms: is a regulation of signal transduction
Regulates: regulates intracellular signal transduction
Child terms with annotated genes: regulation of thyroid hormone receptor signaling pathway (3); regulation of TOR signaling (145); regulation of intracellular steroid hormone receptor signaling pathway (56); regulation of hippo signaling (43); regulation of peroxisome proliferator activated receptor signaling pathway (9); regulation of cytoplasmic pattern recognition receptor signaling pathway (122); regulation of canonical NF-kappaB signal transduction (232); regulation of MAPK cascade (426); regulation of retinoic acid receptor signaling pathway (12); regulation of calcium-mediated signaling (58); regulation of small GTPase mediated signal transduction (213); regulation of phosphatidylinositol 3-kinase/protein kinase B signal transduction (182); regulation of SMAD protein signal transduction (48); regulation of stress-activated protein kinase signaling cascade (27); regulation of vitamin D receptor signaling pathway (7); regulation of protein kinase C signaling (5); regulation of nitric oxide-cGMP mediated signal transduction (3); regulation of cAMP/PKA signal transduction (43); regulation of endoplasmic reticulum unfolded protein response (22); regulation of non-canonical NF-kappaB signal transduction (75); regulation of signal transduction by p53 class mediator (64); regulation of cell cycle checkpoint (30); regulation of hypoxia-inducible factor-1alpha signaling pathway (3); negative regulation of intracellular signal transduction (556); positive regulation of intracellular signal transduction (817); regulation of SREBP signaling pathway (6); regulation of intrinsic apoptotic signaling pathway (109)
